Ankrd1 (ankyrin repeat domain 1)
Mus musculus, RegNetwork

Targets (10):
Ncoa6, Ttn, Med1, Capn3, Nkx2-5, Tgs1, Smarcd3, Rxra, Ncoa3, Tbl1xr1
